microRNA set: MRPL9
Species: Homo sapiens
Database: miEAA, miRTarBase mature

microRNAs (14):
hsa-miR-1243, hsa-miR-1255a, hsa-miR-1255b-5p, hsa-miR-1272, hsa-miR-1278, hsa-miR-139-3p, hsa-miR-1827, hsa-miR-320a-3p, hsa-miR-3654, hsa-miR-4328, hsa-miR-5004-3p, hsa-miR-580-3p, hsa-miR-6744-5p, hsa-miR-92a-3p
